GO term: FHF complex
Organism: Danio rerio
Source: Gene Ontology annotations
Aspect: cellular component
Evidence codes: IBA biological aspect of ancestor; ISS sequence or structural similarity
A protein complex that is composed of AKTIP/FTS, FAM160A2/p107FHIP, and one or more members of the Hook family of proteins, HOOK1, HOOK2, and HOOK3. The complex is thought to promote vesicle trafficking and/or fusion, and associates with the homotypic vesicular sorting complex (the HOPS complex).
Identifier: GO:0070695
Parent terms: is a protein-containing complex; part of cytoplasm

Genes annotated directly (3):
- fhip1b (FHF complex subunit HOOK interacting protein 1B): part of, ISS; IBA
- aktip (akt interacting protein): part of, ISS
- hook1 (hook microtubule tethering protein 1): part of, ISS
